Organism: Macaca mulatta
Source: Gene Ontology annotations
Aspect: biological process
Evidence codes: IBA biological aspect of ancestor; IEA electronic annotation

Genes annotated directly (1):
- C7H14orf39 (chromosome 7 C14orf39 homolog): involved in, IBA; IEA

GO term: meiotic DNA double-strand break processing involved in reciprocal meiotic recombination
The cell cycle process in which the 5' to 3' exonucleolytic resection of the DNA at the site of the break to form a 3' single-strand DNA overhang occurs resulting in double strand break formation and repair through a double Holliday junction intermediate.
Identifier: GO:0010705
Parent terms: is a meiotic DNA double-strand break processing; part of reciprocal meiotic recombination
